Compound: Tetrabromobisphenol A
Species: Homo sapiens
Database: DSigDB
Evidence: PubChem bioassay activity

Targets (15):
- ALOX15 (arachidonate 15-lipoxygenase): Potency 2.5119 uM; Potency 15.8489 uM
- AR (androgen receptor): Potency 43.4971 uM; Potency 46.3362 uM; AR Potency (uM) 71.0556 uM
- BAZ2B (bromodomain adjacent to zinc finger domain 2B): Potency 56.2341 uM
- CYP19A1 (cytochrome P450 family 19 subfamily A member 1): Potency 57.8507 uM; Potency 60.882 uM
- CYP3A4 (cytochrome P450 family 3 subfamily A member 4): Potency 15.8489 uM
- DRD3 (dopamine receptor D3)
- ESR1 (estrogen receptor 1): Potency 25.1189 uM; Ratio Potency (uM) 43.4917 uM; Potency 44.6684 uM; Potency 54.7596 uM
- FGF22 (fibroblast growth factor 22)
- HSPB1 (heat shock protein family B (small) member 1): Ratio Potency (uM) 54.7596 uM
- NFE2L2 (NFE2 like bZIP transcription factor 2): Ratio Potency (uM) 15.2929 uM; Ratio Potency (uM) 21.7425 uM; Potency 23.0308 uM; Potency 23.7101 uM
- NLRP3 (NLR family pyrin domain containing 3)
- NR1H4 (nuclear receptor subfamily 1 group H member 4): Potency 28.1838 uM
- NR3C1 (nuclear receptor subfamily 3 group C member 1): Potency 44.6684 uM
- PLK1 (polo like kinase 1): Potency 26.6795 uM
- PPARG (peroxisome proliferator activated receptor gamma): Ratio Potency (uM) 1.45861 uM; Potency 1.9451 uM; Potency 35.4813 uM
